Organism: Mus musculus
Source: Gene Ontology annotations
Aspect: biological process
Evidence codes: IEA electronic annotation

Genes annotated directly (1):
- Map1b (microtubule-associated protein 1B): involved in, IEA

GO term: induction of synaptic plasticity by chemical substance
The process in which a chemical substance activates synaptic plasticity, the ability of synapses to change as circumstances require.
Identifier: GO:0051915
Synonyms: activation of synaptic plasticity by chemical substance
Parent terms: is a positive regulation of synaptic plasticity by chemical substance
